Kinase: MET (MET proto-oncogene, receptor tyrosine kinase)
Species: Homo sapiens
Database: KEA3, STRING.bind library
Content: physical partners from STRING

Interacting proteins (286):
DCN, SEMA6B, PTPRM, PTK7, RIT1, SHC4, ARF6, PTPRS, ARL8A, EPS15, NRAS, PTPN12, A1BG-AS1, ARL17B, RAB2A, ARL17A, ITSN1, ITGB4, RHEBL1, DAPK3, NRP1, ERBB3, SEMA5A, SNX2, ARL13B,
PTPRJ, RAB42, SEMA6C, ITGB5, RAP1A, REM2, ARL6, ARL15, INPPL1, CPLANE2, RASGRF1, CDC42, RHOT2, PDZD2, STAM, PTPN6, RND2, SMAD2, ARL14, PLXNB2, SEMA4D, RASGRP2, RAB14, PTPRH, HGS,
LRRK1, WASL, RERGL, ITGB7, RALB, CAV1, ARHGAP35, PLXNB1, ARL10, RND3, SOS2, DNAJC27, PAK3, RALGPS2, SEMA3B, SEMA3D, RAB12, SRC, ITGBL1, RASGRF2, RASGRP1, SEMA4A, CBL, PTPN23, RANBP10,
PTPN5, SH3GL2, RANBP9, VAV1, SHC1, RAB4A, RASGEF1B, DSG1, RHOF, PTPN13, RHEB, PIDD1, RAB39B, RASD2, SEMA4G, GAB1, PTK2, RASL11A, ARL9, PTPRQ, LRIG1, RASL10A, DIRAS3, SEMA6A, NRP2,
RERG, PAK1, RHOD, SOS1, TRIM23, RHOV, GRB2, CBLC, ARL5B, HGF, TNS3, CBLB, RHOJ, PTPN21, RHOC, PTPRN, SHC2, RASL10B, EGFR, LNX1, BUB1B-PAK6, RIT2, PTPRD, DNAJA3, PTPRF,
RASL11B, RABL2B, PRNP, S100A8, PASK, TNS4, PCBD2, IGDCC3, PTPN2, RRAS2, PLXNB3, RAP2A, RRAD, PTPN7, RABL2A, RHOBTB3, RAC1, PTPN9, GRAPL, GPN2, ARL16, HRAS, ARL4A, PTPRU, CDH1,
SEMA3A, DOCK7, STAM2, INPP5D, SEMA3C, RAB11B, PAK5, DIRAS2, LRGUK, SEMA3G, RASL12, RAP2C, PTPN22, PHLPP2, CRK, PAK2, ARL1, ARL3, RRAS, TNFRSF10B, GGA3, PTPRB, GAB2, DLG5, LRIT3,
SEMA6D, PTPN3, SHC3, ARL4D, RHOA, ARF1, INSRR, ARF5, ERAS, ARF4, SEMA5B, CD82, RASGRP3, PTPN1, CRKL, ITGB8, GEM, LRIT1, RAB25, GRAP, RAC3, RND1, ARL8B, RAC2, ITGA6,
SH3KBP1, ARF3, ARHGAP5, ITGB3, PTPRO, RAB39A, SEMA7A, RAP1B, PTPRZ1, DCBLD2, ARL5C, MST1R, RAB2B, RHOG, PAK4, SDK2, ITGB2, RALA, MUC1, ITGB1, PTPRG, NCK1, SEMA4B, SEMA4C, CASK,
RHOT1, MRAS, DIRAS1, STAT3, REM1, PIK3R1, ARL4C, PTPN20, MAGI3, RASD1, RAP2B, NCK2, SEMA3F, PTPN11, PTPRR, RHOBTB1, RAB11A, PTPRN2, ITGB6, RAPGEF1, PTPRE, PTPRA, RASGRP4, RHOB, PTPN18,
ARL11, RESP18, RHOU, MUC20, KRAS, RHOH, SGK3, RHOBTB2, SH3GL1, RALGPS1, RHOQ, SEMA3E, LRRK2, GRAP2, PTPN4, SMC1A, PTPN14, SNAPIN, CTNNB1, PTPRC, ARL5A, SEMA4F, PATJ, SDC1, PTPRK,
PIK3CA, SH3GL3, ITSN2, BIRC6, RAB4B, SPSB1, PTPRT, DUSP6, FRMPD2, GRID2IP, CD74
